# carcinoma, basal cell; carcinoma, squamous cell; melanoma; skin neoplasms

Organism: Homo sapiens
Source: Harmonizome dataset GAD Gene-Disease Associations
Set type: disease
Association: gene-disease associations curated from genetic association studies
Measurement: genetic association by data aggregation from genome-wide association and other genetic association studies

disease cluster belonging to disease group cancer (Genetic Association Database)

Genes (24):
ATRN ARHGEF10L TLR7 SLC24A5 TLR4 OCA2 ASIP RCC2 VDR TP53 MMP8 FGFR2 TLR8 TYR FGFR4 MC1R TYRP1 MMP9 SLC45A2 POMC PADI4 RHOU PADI6 MMP3
